Gene list: PMC8684752-mbc-32-ar3-s001.xlsx-2 Fold up-Supplementary Table S1 Genes Found To Have Greater Than 2-Fold Increase After Las1L Knockdown In HCT116 Cells
Species: Homo sapiens
Database: Enrichr library Rummagene signatures
Study: PMC8684752
Set type: gene sets mined from supplementary tables of open-access papers
Resource: https://rummagene.com/

Labelled up (133):
ZNF185 PLEKHG1 USP36 MTMR11 KATNAL1 BTRC PLEKHB1 ASS1 CRABP2 KRT80 RBCK1 SMURF1 SMPDL3B CSTF1 TJP3 RBMS1 APOBEC3B ACTA2 PEX5 APOBEC3G RFX5 CPT1A CHST6 IFI35 CHMP1B
GARIN5A APOBEC3H LCN2 PROM2 AKIRIN1 CHST5 RAB3IP NDRG4 SLC43A2 CPT1C CTDSP2 SPG21 ZMAT3 TFAP2C CIAO2A WIPI1 CKMT1B RAB26 CDKN1A HYAL1 LCOR TMEM125 ATXN1 BAX ALDH3B1
MACROH2A1 DNAJC8 ANKRD46 MAP1LC3B2 UBE2L6 NIPAL3 MAMDC2 SPACA6 MT1X CCDC102A IFIT2 MR1 SUSD2 ADPRHL1 TMEM44 OVOL2 GSTT2B BFSP1 ADGRF1 GSTT2 DGKA JUP MXD4 MMP11 ARHGDIB
PHLDA3 TRIM6 IGSF9 APOBEC3F RINL CFLAR CEMIP HDAC8 SLC1A3 KRT7 CRISPLD2 S100A3 SRGAP3 INPP4B CCNG2 CD24 APOBEC3D NIBAN1 LFNG ELF3 MAP1LC3B LOXL4 BCKDHB USE1 OSBPL11
SESN2 ALDH5A1 ANGPTL4 RCOR2 BTG2 CACNB3 MT2A TMEM45A AHNAK2 DMKN PLA2G7 MYO1D PLA2G10 DHRS2 PRPH EPN3 MYL2 ZNF467 CKMT1A MATCAP2 PCMTD1 TACSTD2 SUN3 FCGBP PSTPIP2
MEF2C RPL28 PTH2 SHROOM3 IQCN ANKRD29 TLCD1 FABP6
